Organism: Homo sapiens
Source: Enrichr library Rummagene transcription factors
Set type: gene sets mined from supplementary tables of open-access papers
Resource: https://rummagene.com/

Genes (77):
DEFB123 CCDC25 WIPF3 AGK JADE2 NDUFB3 PPCDC SDHB KDF1 RBBP7 CHCHD6 ZCRB1 SRPK2 ACSS2 MRPL18 CD59 PIEZO2 ADAM9 SGMS2 PCBD1 LSM10 JPH1 DDX28 TTC1 NDUFS7
HNF4A VAMP5 CMAS HCN3 ABHD14B TM2D2 NXPH2 CPLANE2 CCDC171 CDCA7L AGTPBP1 MRPS28 GLRX2 CASP6 EBP TJP2 TNFRSF12A PCYT1B MTCP1 M6PR SLC22A1 ATPAF1 B2M INTS10 HPGD
DYNLRB2 PDAP1 STARD10 TSEN15 FAM3A KLF9 TBCA PSMA7 DPP3 MASP1 PPARGC1B GTF2H5 PTAFR PRELID1 YRDC TMEM184A PIK3R1 SYTL3 NR0B1 PRKAG3 YKT6 EAF2 SLC26A2 FGFR4 STYXL1
OSGIN2 SCPEP1

Set: PMC4521181-oncsis201520x8.pdf-205-MLXIPL MLXIPL
Study: PMC4521181
